Organism: Homo sapiens
Source: DisGeNET, all sources
Class: Disease or Syndrome

Score 0.1 to 0.3 (1):
HMOX1

Score below 0.1, mostly text-mined (9):
VEGFA, TWIST2, EPAS1, FLT1, HSPA4, PDK1, CD2AP, EGLN1, EGLN3

Disease: Altitude Sickness
UMLS: C0002351
